NFKBIZ (Homo sapiens): relations recorded in MSigDB transcription factor motif sets

NFKBIZ has its expression controlled by CBFA2T2; CBFA2T3; CEBPA; CEBPB; HLF; STAT1; TFCP2.